abnormal mitotic spindle pole body organization
Schizosaccharomyces pombe, PomBase single-locus phenotype annotations

A cell phenotype in which mitotic spindle pole body organization is abnormal. Mitotic spindle pole body organization is a process that results in the assembly, arrangement of constituent parts, or disassembly of the mitotic spindle pole body (SPB).

Identifier: FYPO:0006387
Synonyms: abnormal mitotic SPB organization; abnormal mitotic spindle pole body organisation
Parent terms: is a abnormal cellular component organization during vegetative growth; is a abnormal cellular process during vegetative growth; is a abnormal spindle pole body organization

Genes whose perturbation gives this phenotype (2):
- csi1 (protein Csi1): csi1delta (deletion, microscopy) PMID:34133218
- plo1 (Polo kinase Plo1): plo1-as8 (amino_acid_mutation, Not assayed or wild type, microscopy) PMID:34133218; plo1-24c (unknown, Not assayed or wild type, microscopy) PMID:34133218
